# taurine biosynthetic process

Organism: Bos taurus
Source: Gene Ontology annotations
Aspect: biological process
Evidence codes: IBA biological aspect of ancestor; IEA electronic annotation

The chemical reactions and pathways resulting in the formation of taurine (2-aminoethanesulfonic acid), a sulphur-containing amino acid derivative important in the metabolism of fats.

Genes annotated directly (6):
- ADO (2-aminoethanethiol dioxygenase): involved in, IEA
- CDO1 (cysteine dioxygenase type 1): involved in, IEA
- CSAD (cysteine sulfinic acid decarboxylase): involved in, IBA
- FMO1 (flavin containing dimethylaniline monoxygenase 1): involved in, IBA
- FMO3 (flavin containing dimethylaniline monoxygenase 3): involved in, IBA; IEA
- LOC517828 (putative dimethylaniline monooxygenase [N-oxide-forming] 6): involved in, IBA

Identifier: GO:0042412
Synonyms: taurine anabolism; taurine biosynthesis; taurine formation; taurine synthesis
Parent terms: is a taurine metabolic process; is a alkanesulfonate biosynthetic process
